Organism: Homo sapiens
Source: DisGeNET, all sources
Class: Disease or Syndrome

Score below 0.1, mostly text-mined (57):
VEGFA, ACE, AGT, ALB, ALDH2, EPO, INS, SERPINE1, POLA1, REN, ADH1B, ADRB3, AGTR1, AKR1B1, ANGPT2, AQP1, BDNF, CETP, EPHB4, ETS1, FLNA, LRRC32, GCK, GJA1, GRB2,
GYPA, GYPB, GYPE, HLA-A, HLA-DOA, ID2, IGF1, RPSA, LPL, MIF, MMP10, MTHFR, NPR1, PAX6, ROBO1, CCL5, CXCL12, HNF1A, TP53BP1, VLDLR, VWF, LIPG, SEMA3E, TSPAN12, ELP4,
ANGPTL4, JAM3, OR10A4, MIR126, MIR150, MIR203A, LINC-ROR

Disease: Proliferative retinopathy
UMLS: C0339467
